Organism: Homo sapiens
Source: Enrichr library Descartes Cell Types and Tissue 2021
Set type: marker genes of a cell type
Resource: https://descartes.brotmanbaty.org/bbi/human-gene-expression-during-development/

Genes (319):
ABCA13, ADGB, AGAP12P, AGBL2, AHI1-DT, AK7, AK8, AK9, AKAP14, ALDH3B1, ANKFN1, ANKMY1, ANKRD18B, ANKRD45, ANKRD66, ANKUB1, ARHGAP39, ARMC3, ATG9B, B9D1, BBOF1, BBS5, BCYRN1, C10orf67, C1orf87,
C22orf15, C2orf81, C3orf49, C6orf118, C7orf57, C8orf34, CABCOCO1, CAPS, CAPSL, CATIP, CC2D2A, CCDC13, CCDC146, CCDC148, CCDC160, CCDC162P, CCDC17, CCDC170, CCDC181, CCDC190, CCDC191, CCDC30, CCDC33, CCDC40, CCDC60,
CCDC78, CCDC81, CCNO, CD164L2, CDC20B, CDHR3, CDHR4, CDKN2A, CDKN2B-AS1, CERKL, CES4A, CFAP100, CFAP107, CFAP119, CFAP126, CFAP144, CFAP157, CFAP184, CFAP206, CFAP20DC, CFAP210, CFAP221, CFAP251, CFAP263, CFAP276,
CFAP299, CFAP300, CFAP43, CFAP44, CFAP45, CFAP46, CFAP47, CFAP52, CFAP53, CFAP54, CFAP57, CFAP58, CFAP61, CFAP65, CFAP69, CFAP70, CFAP73, CFAP74, CFAP77, CFAP90, CFAP91, CFAP95, CFAP96, CIBAR2, CIMAP1B,
CIMAP3, CIMIP1, CIMIP2B, CIMIP6, CLXN, CSPP1, CST6, CTXN1, CYP4B1, DCDC1, DCDC2B, DEUP1, DLEC1, DNAAF1, DNAAF11, DNAAF3, DNAAF8, DNAH10, DNAH11, DNAH12, DNAH2, DNAH3, DNAH5, DNAH6, DNAH7,
DNAH9, DNAI1, DNAI2, DNAI3, DNAI4, DNAI7, DNAJB13, DNALI1, DOC2A, DPRXP4, DPY19L2P1, DRC1, DRC10, DRC12, DRC2, DRC3, DRC5, DRC7, DTHD1, DYDC2, DYNLRB2, DYNLT4, ECT2L, EFCAB12, EFCAB6,
EFHB, EFHC1, EFHC2, ENKD1, ENKUR, ERICH3, FABP6, FAM167A-AS1, FAM174A, FAM216B, FAM227A, FAM229B, FAM81A, FAM81B, FANK1, FBXO36, FBXW9, FHAD1, FOXJ1, FRMPD2, FUZ, GON7, GRIN3B, GRM5, HAGHL,
HOATZ, HYDIN, IFT38, IFT54, IFT70A, IGSF10, IL5RA, IQCH, IQUB, KCNE1, KIAA0825, KIF19, KIF6, KIF9, KLHDC9, LCA5L, LDLRAD1, LEKR1, LIAT1, LINC00589, LMNTD1, LRRC10B, LRRC23, LRRC27, LRRC46,
LRRC71, LRRC73, LRRIQ1, LRTOMT, MAP3K19, MAPK15, MARCHF10, MAT1A, MB, MDH1B, MNS1, MORN2, MORN5, MYCBPAP, NEK10, NEK11, NEK5, NME5, NME9, NRAD1, NWD1, ODAD1, ODAD2, ODAD3, ODAD4,
ODF2L, OSCP1, OXTR, PIERCE1, PIH1D2, PLAAT2, PLEKHG7, PPIL6, PPP1R36, PPP1R42, PRH2, PRR29, PSENEN, PZP, RAB36, RGS22, RNA5SP473, ROPN1L, RP1, RPGR, RRAD, RSPH1, RSPH10B, RSPH10B2, RSPH14,
RSPH9, SAMD15, SAPCD1-AS1, SAXO1, SAXO2, SAXO4, SCGB2A1, SLC9C2, SLFN13, SNTN, SPA17, SPACA9, SPAG17, SPAG6, SPAG8, SPATA17, SPATA18, SPATA6L, SPEF1, SPEF2, SPMIP11, SPMIP6, SRD5A2, STK33, STMND1,
STOML3, SVOPL, SYNPR-AS1, TCP11, TCTN1, TEKT1, TEKT2, TEKT3, TGM3, TMEM17, TMEM190, TMEM212, TMEM231, TMEM232, TMEM67, TOGARAM2, TPPP3, TSPAN19, TTC16, TTC21A, TTC23L, TTC29, TTLL10, TTLL9, TUBA4B,
ULK4, VNN3P, VWA3A, VWA3B, WDR38, WDR49, WDR54, WDR86-AS1, WDR90, WDR93, ZBBX, ZC2HC1C, ZDHHC1, ZMYND10, ZMYND12, ZNF20, ZNF214, ZNF474, ZNF497

Set: Ciliated epithelial cells in Stomach
